Transcription factor: MAFF (MAF bZIP transcription factor F) (part 3 of 3)
Species: Homo sapiens
Database: UniBind robust binding sites
Method: ChIP-seq peaks with a well-placed motif match, within 1000 bases of a transcription start site; from most of the collection's experiments

Genes with a site, most supported first, continued:
MAP3K2, MAP3K2-DT, AC068282.2, AC010976.1, RNU4-48P, WDR33, MTCO1P7, VMA22, IMP4, GPR148, PLEKHB2, MTND5P23, MTCO1P18, ENSG00000223631, LINC03124, ENSG00000290616, ENSG00000018607, GPR39, MIR3679, ENSG00000228098, G3BP1P1, R3HDM1, MCM6, ENSG00000230037, HNMT,
AC092652.3, QTMAN, AC009951.5, ZEB2, TEX41, RPL17P12, RNU6-692P, AC009480.1, MBD5, LOC105373682, AC104777.1, STAM2, AC079790.2, ENSG00000270776, GALNT13, GALNT5, UPP2-IT1, ENSG00000231675, MARCHF7, AC009961.1, TANK, ENSG00000224467, PSMD14, PSMD14-DT, LOC124906148,
DPP4, AC008063.2, GCA, COBLL1, TTC21B, ENSG00000236107, XIRP2, ABCB11, BBS5, ENSG00000251569, PPIG, LOC124900531, UBR3, AC010092.1, DLX1, LINC01960, CIRSR, SCRN3, LNPK, AC092162.2, ENSG00000226273, AC079305.1, CWC22, ENSG00000234663, MIR4437,
ENSG00000289389, CERKL, NUP35, ENSG00000286152, MIR548AE1, ENSG00000225406, ENSG00000224323, ANKAR, ORMDL1, PMS1, RN7SKP179, AC006460.1, GLS, ENSG00000229023, NABP1, ENSG00000288900, AC010983.1, LINC01825, LINC01827, HECW2, CCDC150, ENSG00000282836, PGAP1, COQ10B, MOB4,
HSPD1, AC020550.2, MARS2, AC016746.1, SPATS2L, RNU1-133P, NIF3L1, PPIL3, ORC2, ENSG00000183308, ENSG00000224672, CFLAR, CFLAR-AS1, CASP10, MTND4LP16, MTND4P29, ALS2, CDK15, SNORD11, SNORD11B, AC064836.4, CYP20A1, ENSG00000289294, LOC100287498, ENSG00000236681,
AC007679.1, NDUFS1, EEF1B2, ENSG00000229647, PLEKHM3, LOC105373854, IDH1, MAP2, MYL1, ENSG00000288732, ERBB4, MIR4776-1, MIR4776-2, AC068051.1, LINC00607, ENSG00000229754, CATIP, CTDSP1, AC021016.3, LOC124906119, CRYBA2, ZFAND2B, ABCB6, TUBA4A, TUBA4B,
MIR4268, ENSG00000224121, ENSG00000228446, CUL3, MFF-DT, SLC19A3, CCL20, ENSG00000235993, DNER, SP140, SP110, LINC01907, ENSG00000270891, ENSG00000230385, ENSG00000235013, NUCLEOLIN, ENSG00000289018, PTMA, COPS7B, EIF4E2, TIGD1, MIR5001, KCNJ13, UGT1A11P, COPS8,
COPS8-DT, AC012076.1, RAMP1, PER2, ENSG00000283635, AC012485.2, CAPN10, CAPN10-DT, RNA5SP122, ENSG00000289556, RBCK1, FAM110A, SDCBP2, SDCBP2-AS1, AL136531.1, NSFL1C, STK35, SNRPB, CPXM1, PCED1A, VPS16, DDRGK1, ADISSP, CDC25B, CENPB,
ENSG00000274949, SMOX, RPS4XP2, AL133396.2, AL121890.5, CDS2, PCNA, AL121757.2, MCM8-AS1, ENSG00000233402, SYNCRIPP1, HAO1, SNAP25-AS1, MKKS, SLX4IP, ENSG00000125899, AL158042.1, AL161938.1, SPTLC3, ENSG00000236811, KIF16B, AL049794.2, OTOR, AL121892.1, SNORD17,
SEC23B, SLC24A3-AS1, RIN2, AL121761.1, NAA20, CFAP61, CRNKL1, RPL17P1, EIF4E2P1, LLPHP1, RPL24P2, KIZ, GSTM3P1, LINC00261, ENSG00000279164, NXT1, ENSG00000234832, AL157413.1, ENSG00000274414, NANP, ZNF337-AS1, ENSG00000236542, ENSG00000282870, DEFB115, HM13,
HM13-AS1, ID1, ENSG00000289875, TTLL9, XKR7, MIR1825, AL121583.1, ENSG00000286311, C20orf203, BPIFB2, RPL12P3, XPOTP1, ENSG00000231034, TP53INP2, GGT7, MYH7B, GSS, TRPC4AP, RNA5SP483, ROMO1, NFS1, RBL1, AL136172.1, MROH8, RPN2,
ENSG00000235044, RN7SL116P, SNHG35, AL035665.2, TOP1, LOC101927159, Z98752.1, OSER1, OSER1-DT, ENSG00000226243, ENSG00000289172, SYS1, RNU6ATAC38P, ACOT8, ZSWIM3, ZSWIM1, CTSA, NEURL2, PLTP, ZNF335, MMP9, ENSG00000184617, EYA2, LOC100131496, ZMYND8,
ENSG00000289848, RNU6-497P, ENSG00000234967, SNAP23P1, PEDS1-UBE2V1, PEDS1, LINC01271, RIPOR3-AS1, ADNP, ADNP-AS1, RPL29P35, ZFP64, ENSG00000197670, ZNF217, AC006076.1, CASS4, AL139349.1, CTSZ, MIR548AG2, ENSG00000276627, AL365229.1, LSM14B, ENSG00000289236, AL499627.1, ENSG00000232121,
AL357033.3, ENSG00000277496, OGFR, OGFR-AS1, ARFRP1, ZGPAT, ENSG00000273154, AL121845.4, LIME1, ENSG00000273047, SOX18, AC079801.1, LOC105372738, MIR99AHG, LINC01549, ENSG00000226580, C21orf91, CHODL, AF241725.1, AP001442.1, NCSTNP1, ENSG00000232855, HEMK2, AF096876.1, KRTAP22-1,
MIS18A, PAXBP1, EPCIP-AS1, ENSG00000223799, IL10RB, TMEM50B, GART, SON, DONSON, LINC00310, RCAN1, LINC00160, RUNX1-AS1, MORC3, AP000692.2, AP001432.1, RPSAP64, SNORA62, ENSG00000205622, HMGN1, GET1, MX1, AP001615.1, UBASH3A, AP001625.2,
TMEM97P1, ENSG00000289546, RNU6-859P, ENSG00000289857, AP001505.1, ENSG00000289448, FTCD, FTCD-AS1, PCNT, PRMT2, XKR3, BCL2L13, MIR3198-1, BID, TUBA8, CLTCL1, MRPL40, TANGO2, LINC00896, KLHL22, SERPIND1, CRKL, THAP7, THAP7-AS1, YDJC,
MAPK1, TOP3B, ENSG00000253242, ENSG00000253823, IGLV5-45, IGLV5-37, IGLV3-22, ENSG00000278667, BCR, BCRP8, LOC124900476, SUSD2, KIAA1671, ENSG00000231466, ENSG00000271138, CRYBB2P1, HPS4, TPST2, MIATNB, AL050402.1, CHEK2, Z93930.3, RNU6-1219P, MTFP1, LOC105372990,
SEC14L4, PES1, TCN2, RNU6-1128P, EIF4ENIF1, AL096701.4, PISD, ENSG00000227813, SNORA50B, ENSG00000281295, ENSG00000286592, TOM1, AL008635.1, HMOX1, TRMT112P8, APOL3, Z82215.1, EIF3D, MPST, TST, ENSG00000287236, CYTH4, GCAT, Z98749.1, CBY1,
FAM227A, JOSD1, LOC124905119, ADSL, ENSG00000284431, ENSG00000229999, MRTFA, RBX1, RANGAP1, ACO2, TOB2, ENSG00000289841, PMM1, DESI1, XRCC6, SNU13, C22orf46P, TNFRSF13C, SMDT1, TCF20, POLDIP3, Z93241.1, RNU12, PACSIN2, SMC1B,
RIBC2, CDPF1, ENSG00000289858, TRCR1, FP325330.2, TAFA5, DENND6B, SCO2, CHL1-AS1, IL5RA, ENSG00000144455, ITPR1, LMCD1, ENSG00000227110, AC037193.1, SETD5, MTMR14, RPUSD3, AC018809.2, BRK1, GHRLOS, ENSG00000276678, GHRL, FANCD2P2, ENSG00000288952,
RNU6-377P, IQSEC1, CCDC174, RNU6-454P, HACL1, BTD, ANKRD28, AC090953.2, RAB5A, UBE2E2-DT, UBE2E1, NKIRAS1, ENSG00000199927, LOC124906377, STT3B, ENSG00000288926, CMTM8, AC097639.1, DYNC1LI1, ENSG00000223899, CRTAP, PDCD6IP, PDCD6IP-DT, GOLGA4, VILL,
DDTP1, SCN10A, EIF1B, ENTPD3-AS1, ENSG00000223797, ENSG00000289169, AC009743.1, MRPS31P1, CTNNB1, ULK4, ENSG00000232354, LOC124906232, CCDC13-AS2, CCDC13, AC092042.4, ABHD5, TCAIM, AC104187.1, ENSG00000214825, ZNF660, ZNF501, FAM240A, CCDC12, NBEAL2, KIF9,
KLHL18, MAP4, ZNF589, FBXW12, UQCRC1, ARIH2, ARIH2OS, AC137630.2, P4HTM, LOC124909376, ENSG00000285416, IMPDH2, AC137630.3, QRICH1, ENSG00000290315, GCSHP6, USP4, RHOA, TCTA, ENSG00000290318, IP6K1, GNAI2, LINC03143, SEMA3B, MIR6872,
HYAL3, NAA80, HEMK1, CISH, MAPKAPK3, ENSG00000273356, DCAF1, RAD54L2, GRM2, POC1A, RNU6ATAC16P, PBRM1, AC097015.1, CABYRP1, LINC02017, TASOR, ARHGEF3, DNAH12, ARF4, ENSG00000272146, ABHD6, ACOX2, AC126121.2, AC093418.1, ENSG00000232407,
RPL10AP6, SYNPR-AS1, ATXN7, PSMD6, PRICKLE2-AS1, PRICKLE2-AS3, SLC25A26, AC114401.1, SUCLG2, SUCLG2-DT, FRMD4B, AC134508.2, AC109129.1, RCC2P5, ST3GAL6, ENSG00000184220, FILIP1L, NIT2, TOMM70, TFG, ABI3BP, CEP97, CSP2, AC063944.3, HNRNPA1P17,
CIP2A, DZIP3, ZBED2, PHLDB2, CCDC80, BOC, CFAP44-AS1, SPICE1, ENSG00000285943, ATP5PBP8, IGSF11, ARHGAP31-AS1, TMEM39A, RPL10P7, GSK3B, GSK3B-DT, GPR156, SLC49A4, HSPBAP1, MYLK, ROPN1, MIR5092, ZNF148, ENSG00000289324, CHCHD6,
MCM2, ABTB1, RPN1, CNBP, LOC105374101, MIR6826, H1-10, ENSG00000206417, AC083906.3, ATP2C1, DNAJC13, NPHP3, NPHP3-AS1, NPHP3-ACAD11, SRPRB, AC080128.2, KY, DONSONP1, MSL2, PCCB, STAG1, STAG1-DT, AC096992.2, SOX14, AC016252.1,
ARMC8, CEP70, PIK3CB, LINC01391, RBP1, AC010181.2, ZBTB38, ATR, ENSG00000242390, RPL8P3, PLOD2, PLSCR5, ENSG00000241202, ZIC1, HLTF, AC093001.2, TM4SF18, SERP1, EIF2A, ENSG00000244668, LOC101928105, P2RY12, AADACP1, RPL21P42, ENSG00000243518,
ENSG00000242152, SLC33A1, ENSG00000284952, LOC105374174, KCNAB1-AS2, SSR3, LEKR1, ENSG00000239706, CCNL1, AC092944.3, ENSG00000243025, AC080013.4, IL12A, LINC01322, MTND4LP10, ENSG00000242178, LINC01327, RPL21P43, AC092954.1, AC092954.2, MECOM, MYNN, SEC62, FHL1P1, PRKCI,
MTCO1P58, RN7SKP40, EI24P1, EI24P6, LOC105374235, RNA5SP148, PIK3CA, PIK3CA-DT, AC092939.1, TTC14, TTC14-DT, FXR1, DNAJC19, SOX2-OT, AC068308.1, AC084211.1, YEATS2, EIF4G1, VPS8, EHHADH-AS1, MAP3K13, IGF2BP2-AS1, NMRAL2P, CRYGS, HRG,
ENSG00000197099, EIF4A2, AC112907.3, ADIPOQ, LOC101929106, RTP4, AC092941.1, AC092941.2, FLJ42393, FGF12, OPA1, EEF1A1P23, AC024559.1, LINC02037, GP5, ENSG00000231770, LSG1, ACAP2, AC069213.1, MIR570, TM4SF19, ENSG00000273331, UBXN7, ENSG00000232065, NRROS,
ENSG00000288990, LOC105374308, AC128709.3, ATP5ME, MYL5, PCGF3-AS1, AL136360.2, ZFYVE28, CFAP99, ENSG00000251229, AL121750.1, ENSG00000249673, NOP14, GRK4, HGFAC, LRPAP1, ENPP7P9, NSG1, ENSG00000286176, PPP2R2C, KIAA0232, MIR4798, RNA5SP152, SLC2A9-AS1, RAB28,
CPEB2-DT, ZBED11, ENSG00000288606, QDPR, LAP3, NCAPG, DCAF16, ENSG00000279379, PPARGC1A, RBPJ, TBC1D19, ENSG00000286321, ENSG00000251182, ENSG00000286212, ENSG00000251588, ENSG00000261761, RNA5SP158, RFC1, RNU6-887P, LIAS, RPL9, UBE2K, AC095057.2, GABRA2, ATP10D,
ENSG00000286294, NIPAL1, CNGA1, SLAIN2, AC027271.1, CHIC2, ENSG00000287534, RNU6-652P, AASDH, ENSG00000269921, SPMAP2L, AC093857.1, YTHDC1, ENSG00000248547, UGT2A3, ENSG00000250828, UGT2B4, UGT2A3P7, STATH, ENAM, RUFY3, GRSF1, AFM, LINC02499, RASSF6,
RN7SL218P, RCHY1, THAP6, USO1, PPEF2, NUP54, ENSG00000286074, SCARB2, FAM47E, STBD1, ENSG00000289515, CCDC158, RNU6-1187P, LOC101928893, OR7E94P, ENSG00000290776, ENOPH1, HNRNPDL, SEC31A, MAPK10, SCPPPQ1, SPP1, PPM1K, PPM1K-DT, HERC6,
PIGY-DT, HERC3, RN7SKP244, TIGD2, ENSG00000241103, RPL30P6, RNU6-1059P, ENSG00000248510, STPG2-AS1, EIF4E, AC019131.1, AC019131.2, ADH6, MTTP, TRMT10A, ENSG00000248161, ENSG00000251288, SLC9B2, RNU6-635P, AC004063.1, HADH, CYP2U1-AS1, SEC24B, SEC24B-AS1, CFI,
ENSG00000285330, EGF, PITX2, LOC105377366, ENSG00000243280, MIR1243, CAMK2D, TRAM1L1, LINC02263, ENSG00000291201, METTL14, METTL14-DT, AFG2A, NUDT6, SPRY1, AC121154.1, TUBAP10, LINC03140, AC110751.1, LINC02511, RPS23P2, NOCT, NDUFC1, NAA15, MGST2,
SCOC, INPP4B, LOC100419356, HHIP-AS1, SMAD1, SMAD1-AS2, LSM6, SLC10A7, ENSG00000288998, TMEM184C, ENSG00000251298, SH3D19, FHIP1A, FHIP1A-DT, FBXW7, ARFIP1, TIGD4, AC093599.1, RNU6-1196P, FGA, FGG, ENSG00000280284, RNU4-79P, TKTL2, TMA16,
AC079349.1, ENSG00000251171, HPF1, LINC02275, AC012055.1, FBXO8, CEP44, GLRA3, AC084741.1, CLDN22, FBLP1, AC107222.2, ACSL1, AC084871.1, MIR3945HG, ENSG00000248517, ENSG00000279460, LINC02436, SLC25A4, CCDC110, ENSG00000249679, KLKB1, F11, NKD2, NDUFS6,
MRPL36, LOC124901165, ENSG00000250529, LINC02236, RNU1-76P, AC116361.1, ENSG00000249486, ENSG00000278874, LINC02212, ANKRD33B, LINC02223, ENSG00000248766, ENSG00000214132, CDH18-AS1, LINC02241, ENSG00000250984, CDH6, C5orf22, DROSHA, AC022447.1, SUB1, ENSG00000288579, ENSG00000249360, MIR580, SKP2,
LMBRD2, SLC1A3, ENSG00000248461, EGFLAM-AS4, LIFR-AS1, ENSG00000250629, RPL37, C6, ENSG00000177738, ENSG00000251131, HMGCS1, ENSG00000287540, AC022433.1, ENSG00000249069, SNX18, ENSG00000287367, DHX29, ANKRD55-AS1, ENSG00000276214, MIR582, ENSG00000276233, SMIM15, ENSG00000251279, RNU6-661P, PPWD1,
CENPK, AC093523.1, CENPH, ENSG00000280187, NDUFB9P1, AK6, RAD17, TAF9, MIR4803, HEXB, HMGCR, AC008897.2, ENSG00000242198, AP3B1, DMGDH, BHMT2, JMY, HOMER1, LOC124901013, FAM151B, FAM151B-DT, AC026414.1, ENSG00000251585, MIR4280HG, LOC102724637,
CETN3, CETN3-AS1, LYSMD3, ADGRV1, LUCAT1, AC026780.1, ENSG00000287447, ARB2A, GLRX, AC008592.2, AC020900.1, ENSG00000251513, ENSG00000290580, SLCO6A1, RNU6-47P, PJA2, NREP, SRP19, ATG12, AP3S1, LINCADL, SEMA6A, SEMA6A-AS1, ENSG00000250678, DMXL1,
ENSG00000249494, ENSG00000248979, MIR5706, RN7SL174P, ENSG00000279860, ENSG00000289054, RNU6-752P, LMNB1, LMNB1-DT, AC011416.3, PRRC1, SLC12A2, SLC12A2-DT, LYRM7, RAPGEF6, ACSL6, TH2LCRR, SHROOM1, LEAP2, AFF4, AFF4-DT, AC005355.1, SAR1B, RNU6-1311P, DDX46,
C5orf24, SMAD5-AS1, ENSG00000274934, ENSG00000277524, ENSG00000248616, HNRNPA0, EGR1, ENSG00000289267, ETF1, ENSG00000289155, CTNNA1, LRRTM2, MATR3, SLC23A1, SPATA24, DNAJC18, ENSG00000286403, PSD2-AS1, CD14, TMCO6, HARS2, HARS1, PCDHA3, AC005609.5, PCDHA7,
PCDHA11, AC244517.4, DIAPH1, ENSG00000228737, DELE1, AC005740.4, ENSG00000254099, GNPDA1, ENSG00000280047, MIR5197, YIPF5, KCTD16, TCERG1, PPP2R2B, SPINK13, RNU6-732P, CSNK1A1, SLC26A2, CAMK2A, SYNPO, MYOZ3, GPX3, ANXA6, AC008641.1, GM2A,
SLC36A1, G3BP1, ATOX1, LOC100652758, RPL36AP20, GALNT10, RNU6-556P, THG1L, CLINT1, ENSG00000253456, ENSG00000279204, RNF145, LINC02159, ENSG00000118990, CCNG1, ENSG00000254186, MAT2B, AC091820.2, AC011389.2, ENSG00000253213, NPM1, DUSP1, LOC105377730, ENSG00000289170, ENSG00000290019,
AC110011.1, BNIP1, ENSG00000253172, AC008663.1, LINC01484, RNU6-226P, KIAA1191, HK3, ZNF346, PRR7, ENSG00000246334, TMED9, ENSG00000249129, RMND5B, NHP2, ENSG00000289726, RUFY1, HNRNPH1, HMGB3P22, CBY3, MIR1229, LOC102725231, OR2AI1P, LINC01962, ENSG00000250222,
AC008443.4, MIR4638, RACK1, SNORD95, ENSG00000230433, EXOC2, ENSG00000271727, LINC01622, ENSG00000289842, FOXQ1, GMDS, MYLK4, ENSG00000230438, SERPINB9, LINC01011, ENSG00000217566, AL138831.2, ENSG00000288904, ECI2, ECI2-DT, AL136309.4, FARS2, LYRM4, LY86, ENSG00000279368,
AL139095.5, CAGE1, RIOK1, BLOC1S5, BLOC1S5-TXNDC5, GCNT2, AL139807.1, NEDD9, TMEM170B, SIRT5, NOL7, ENSG00000261071, RANBP9, ENSG00000289958, ENSG00000234261, MYLIP, RNU6-801P, AL132775.1, ENSG00000289981, CDKAL1, RNU6-150P, ENSG00000218512, C6orf62, ENSG00000288851, RIPOR2,
AL133268.3, RPL21P68, H2BC2P, H2AC2P, SLC17A1, SLC17A2, ENSG00000234816, H2BC3, H1-2, H2BC5, ENSG00000289117, H4C4, H2BC8, H2AC8, H1-3, H4C6, BTN3A1, HCG11, HMGN4, ZNF322, H4C9, ENSG00000290032, H2BC12, MIR3143, H2AC12,
POM121L2, ENSG00000220758, ENSG00000219891, ZKSCAN8P2, ZSCAN9, SCAND3, SCAND3-AS1, ENSG00000224157, ENSG00000204709, ZNF311, OR2P1P, OR2J3, POLR1HASP, TRIM26, RPP21, AL662873.1, ABCF1, ENSG00000290047, FLOT1, ENSG00000272273, HCG20, ENSG00000222895, LINC02571, ENSG00000256851, NFKBIL1,
ATP6V1G2, ATP6V1G2-DDX39B, CSNK2B, GPANK1, ENSG00000263020, LY6G6C, CLIC1, VARS1, HSPA1B, ENSG00000285565, ENSG00000289829, NEU1, C2, ENSG00000244255, CFB, WHR1, DXO, ATF6B, FKBPL, PRRT1, PPT2, PPT2-EGFL8, LOC100507547, ENSG00000285085, AL645941.3,
RPL32P1, HLA-DPA1, DAXX, MIR5004, BAK1, GRM4, HMGA1, ENSG00000288879, RPS10, RPS10-NUDT3, SNRPC, TCP11, RPL10A, DPRXP2, SRSF3, C6orf89, PI16, PIM1, CCDC167, RNVU1-33, TREML2, TREML4, ENSG00000213461, NCR2, TFEB,
ENSG00000124593, FRS3, PRICKLE4, TAF8, C6orf132, TRERF1, ENSG00000231113, GNMT, ENSG00000219222, TJAP1, ENSG00000231881, HSP90AB1, MEP1A, TNFRSF21, CD2AP, ENSG00000270761, ENSG00000216813, ENSG00000164393, CYP2AC1P, DEFB110, LOC100505985, EFHC1, RN7SL244P, ENSG00000218143, TINAG,
ENSG00000228231, DST, RNU6-626P, BEND6, ENSG00000220030, PTP4A1, AL135905.1, LOC128125822, SCAT8, LINC02549, ENSG00000237643, MIR30A, RIMS1, MIR4282, KCNQ5-AS1, EEF1A1, ENSG00000217680, LCAL1, LCA5, AL391840.3, TENT5A, IBTK, RIPPLY2, AL139232.1, CYB5R4,
LINC02535, SNHG5, RN7SL643P, ORC3, RARS2, AKIRIN2, PNRC1, PNRC1-DT, PM20D2, GABRR2, ENSG00000228124, RN7SKP110, ENSG00000224944, LOC124901507, ENSG00000288085, ENSG00000279403, MANEA, MANEA-DT, MIR2113HG, ASCC3, ENSG00000260000, ENSG00000218475, RNU6-1106P, ATG5, SEC63,
ENSG00000272476, ENSG00000287044, WASF1, CDC40, LOC105377940, SLC16A10, TUBE1, FAM229B, Z99289.3, LOC124901497, LINC02541, HDAC2, ENSG00000228624, RWDD1, ENSG00000289304, RNU6-214P, GJA1, ENSG00000219784, RNU2-8P, ENSG00000220326, SERINC1, PKIB, ENSG00000279114, TPD52L1, TRMT11,
RPL17P23, L3MBTL3, SMLR1, AKAP7, ARG1, CCN2, LINC01013, TAAR9, VNN1, RPS12, SNORD101, AL355881.1, ENSG00000220378, ENSG00000290029, HBS1L, LOC124901405, ENSG00000236378, PDE7B-AS1, TNFAIP3, ENSG00000237499, REPS1, ENSG00000287820, RN7SKP106, ENSG00000232618, ENSG00000229017,
AIG1, LTV1, PLAGL1, STX11, EPM2A, AL023806.1, AL023806.2, STXBP5-AS1, ENSG00000236591, TAB2, ZC3H12D, ENSG00000289045, NUP43, PCMT1, ENSG00000216621, CCDC170, SYNE1-AS1, LINC02840, ENSG00000275419, TIAM2, AL596202.1, AL355297.2, MIR4466, LOC100420839, SYNJ2,
TMEM181, AMZ2P2, EZR, EZR-AS1, RSPH3, TAGAP-AS1, SOD2, WTAP, ACAT2, SOD2-OT1, MRPL18, TCP1, IGF2R, LOC112267977, ENSG00000213536, LOC100289495, RNASET2, ENSG00000249141, ENSG00000216966, ENSG00000234647, CTAGE13P, AL606970.1, LOC107986550, AL109924.4, THBS2,
AL078605.1, FAM120B, PSMG3, PSMG3-AS1, AC073316.2, AC072054.1, RNU6-215P, ACTB, RNU6-218P, ENSG00000290835, MIOS, ENSG00000272894, AC006042.1, AC007128.2, ENSG00000278446, TMEM106B, LOC100419641, SCIN, ARL4A, EEF1A1P26, SNX13, ENSG00000279048, CDCA7L, ENSG00000234513, IGF2BP3,
TRA2A, ENSG00000234800, ENSG00000231328, ENSG00000288962, CBX3, HNRNPA2B1, SNX10, ENSG00000286507, HOXA11-AS, ENSG00000276496, ENSG00000277966, ENSG00000278592, PLEKHA8, PDE1C, AVL9, RN7SL132P, NPSR1-AS1, HERPUD2, HERPUD2-AS1, AC007349.2, ELMO1, TRG-AS1, ENSG00000188185, ENSG00000226220, MPLKIP,
SUGCT, ENSG00000290065, PSMA2, MRPL32, ENSG00000256646, RNU7-35P, LOC124901619, MRPS24, UBE2D4, GCK, NUDCD3, TMED4, AC004938.2, H2AZ2, H2AZ2-DT, AC023669.2, TNS3, ZPBP, ENSG00000287521, AC004830.2, SEC61G-DT, EGFR-AS1, ENSG00000230564, LANCL2, ZNF713,
SNORA15, LOC100419642, ENSG00000233918, ENSG00000223948, ENSG00000225209, AUTS2, RNA5SP232, CALN1, CLDN4, RCC1L, CCL26, ENSG00000232756, MAGI2-AS2, ENSG00000222024, AC074024.1, ENSG00000287488, AC003988.1, ENSG00000229436, DDX43P3, ENSG00000213530, RPL7P30, AC005009.1, ABCB1, SRI, STEAP2,
STEAP2-AS1, CLDN12, ENSG00000273299, AC007566.1, GNGT1, BET1, ENSG00000231170, PDAP1, BUD31, ATP5MF, ATP5MF-PTCD1, ZNF655, ENSG00000272647, MBLAC1, AC073842.2, GAL3ST4, LRCH4, FBXO24, SRRT, MUC12-AS1, CUX1, RNU6-1136P, ENSG00000236848, ENSG00000289956, PMPCB,
DNAJC2, PSMC2, ENSG00000228393, ENSG00000290116, AC004917.1, HBP1, DUS4L, COG5, DUS4L-BCAP29, CBLL1, CBLL1-AS1, ZNF277-AS1, SAMTOR, ASB15, WASL, WASL-DT, LOC101928357, ENSG00000228700, SMO, STRIP2, RNU1-72P, MIR335, COPG2, AC234644.2, AC083870.1,
AC083862.3, ENSG00000271414, STMP1, SLC13A4, PSMC1P3, ATP6V0A4, IFT56, ENSG00000254270, TBXAS1, RNA5SP247, NDUFB2, NDUFB2-AS1, MRPS33, AGK-DT, SSBP1, WEE2-AS1, MTCO1P55, PRSS37, OR9A4, TRBV14, ENSG00000288882, CLCN1, ENSG00000236343, LOC105375556, ZNF282,
ZNF783, ZNF767P, ABCB8, AGAP3, ABCF2, ABCF2-H2BK1, LINC01003, PAXIP1, PAXIP1-DT, RBM33, RBM33-DT, AC009403.2, NOM1, ESYT2, LINC00689, AC100810.3, ENSG00000222589, MCPH1, MCPH1-DT, PRAG1, ENSG00000248538, LOC105379230, ENSG00000249050, MSRA, ENSG00000260093,
AC034111.2, RNU6-729P, LINC03022, CTSB, DEFB134, MIR3926-1, MIR3926-2, LOC102725080, AC011586.1, MICU3, ENSG00000289225, ASAH1, ENSG00000245281, INTS10, NUDT18, ENSG00000254064, CCAR2, KCTD9, CDCA2, DPYSL2, CLU, PBK, FBXO16, EXTL3-AS1, ENSG00000254034,
INTS9, HMBOX1, AC108449.3, SARAF, AC044849.1, TEX15, NRG1, POFUT3, MAK16, RNA5SP264, AC124067.4, AC137579.2, AC137579.1, BRF2, RAB11FIP1, ASH2L, PLPP5, AC087362.1, NSD3, AC087623.2, LINC03042, ENSG00000289104, TACC1, ADAM2, ENSG00000253233,
ENSG00000253665, TCIM, ENSG00000289853, AC113133.1, MIR486-1, MIR486-2, AP3M2, AC103724.3, VDAC3, CHRNA6, ENSG00000253845, ENSG00000253198, ENSG00000276685, UBE2V2, PXDNL, LYPLA1, LYN, CHCHD7, ENSG00000287301, UBXN2B, ENSG00000254103, AC068389.3, ENSG00000254120, GGH, RN7SKP135,
LINC00251, AC084082.1, TRIM55, CPA6, LOC107986951, EYA1, RDH10, RPL7, LY96, LOC102724858, PEX2, ENSG00000288756, PKIA, PKIA-AS1, LOC124901966, FABP12, AC090578.2, PARAIL, NBN, ENSG00000254182, OTUD6B, OTUD6B-AS1, IRF5P1, AC010834.1, FSBP,
DPY19L4, AP003692.1, UQCRB, UQCRB-AS1, POP1, RIDA, MIR4471, YWHAZ, NACA4P, RPL5P24, RPS6P9, RIMS2, ENSG00000251003, OXR1, TRHR, SYBU, ENSG00000227514, RN7SL228P, MAL2-AS1, MTBP, MRPL13, SNTB1, AC100872.2, AC016405.2, SACK1A-AS1,
C8orf76, ZHX1, ATAD2, NTAQ1, KLHL38, LOC101927588, NDUFB9, TATDN1, LOC105375743, ENSG00000253111, CCAT2, CASC8, MYC, MIR1207, ENSG00000254275, ASAP1, DNAAF11, MIR7848, ENSG00000279518, SLC45A4, AC103758.1, ZC3H3, RN7SKP175, AC067930.8, AC067930.3,
PUF60, ENSG00000287222, AC234917.1, PLEC, SHARPIN, MAF1, SCRT1, CPSF1, AC233992.3, ZNF34, RPL8, MIR6850, ZNF252P-AS1, ZNF252P, DOCK8, DOCK8-AS1, KANK1, ENSG00000229875, RFX3, PLPP6, RCL1, PLGRKT, ENSG00000223621, RN7SL25P, ENSG00000212829,
RNU2-47P, LURAP1L-AS1, AL512643.1, RNU6-559P, RNU6-319P, ENSG00000278754, ENSG00000233551, SAXO1, RRAGA, RPS6, ENSG00000231909, ENSG00000275980, AL353732.1, IFNA11P, MTAP, ENSG00000264545, AC017067.1, LINC03106, ENSG00000279256, IFT74, PLAA, ENSG00000229834, RIGI, TZMP1, APTX,
B4GALT1, B4GALT1-AS1, NFX1, AQP7, AQP3, UBE2R2, UBAP2, RN7SKP114, ENSG00000288949, UBAP1, ENSG00000235619, ARHGEF39, CLTA, ENSG00000288571, AL513165.1, ENSG00000291061, ARMC8P1, ENSG00000288771, RN7SL726P, LINC01504, ENSG00000288865, ALDH1A1, ANXA1, AL451127.1, PCA3,
PSAT1, NAA35, AL161447.2, ISCA1, TUT7, ENSG00000229288, SPIN1, SECISBP2, LOC101927847, AL158071.5, AUH, CENPP, IPPK, ZNF484, AL583839.1, ZNF169, ENSG00000237679, PCAT7, ENSG00000158169, PTCH1, SLC35D2, AL133477.3, XPA, HEMGN, RNU6-918P,
SEC61B, ALG2, STX17, ENSG00000255145, ENSG00000236763, ENSG00000289079, SLC44A1, ENSG00000223615, ENSG00000225531, PTPN3, LPAR1, AL135787.1, RN7SL430P, FKBP15, SLC31A1, ALAD, ATP6V1G1, TRIM32, ASTN2, PHF19, MRRF, STRBP, AL390774.2, RPL35, ARPC5L,
ENSG00000289285, HSPA5, HSPA5-DT, SLC2A8, ZNF79, LRSAM1, RPL12, TOR2A, SLC25A25, ENSG00000234771, PTGES2, PTGES2-DT, BBLN, SPTAN1, LOC101929270, ZER1, TBC1D13, NUP188, DOLK, RN7SL665P, NUP214, AL358781.1, POMT1, RN7SL328P, TSC1,
GFI1B, GTF3C5, LOC105376306, MED22, SNORD36B, SNORD24, SNORD36A, SNORD36C, REXO4, ADAMTSL2, AL669970.2, TMEM250, CR392000.2, DKFZP434A062, SEC16A, NOTCH1, NALT1, MIR4674, SNHG7, PHPT1, ENSG00000288873, ENSG00000213590, SSNA1, ANAPC2, SLC34A3,
NELFB, EHMT1, ARRDC1-AS1, MT-ND1, MT-TL1, MT-TI, MT-TQ, MT-TM, MT-ND3, MT-ND4, MT-CO3, MT-TG, MT-TR, MT-ND4L, PPP2R3B, AL732314.6, SLC25A6, ENSG00000223511, SHROOM2, ENSG00000231211, OFD1, TRAPPC2, GPM6B, ASB9, ACE2,
AP1S2, SAT1, SAT1-DT, LOC127933115, KLHL15, PCYT1B, TAB3, DYNLT3, ENSG00000235685, NYX, DUSP21, CHST7, UBA1, CXXC1P1, RBM3, AC115618.1, WDR13, HDAC6, PQBP1, TIMM17B, SYP, CCNB3, MIR8088, FAM156A, TSPYL2,
MIR6894, KDM5C, SNORA11G, MAGEH1, MIR4536-2, MIR4536-1, RRAGB, SPIN2B, AL022157.1, AL034397.2, RNU6-394P, NALF2, DGAT2L6, RHOG2P, LOC100289206, LOC124905290, XIST, DDX3P2, MIR325HG, PGK1, RTL3, ZNF711, SATL1, RN7SKP194, ERVFC1,
CENPI, ENSG00000270813, BTK, ARMCX3, RNA5SP511, RNF128, TSC22D3, SNORD96B, FCF1P4, DCX, ALG13, SLC6A14P1, LINC01285, UBE2A, NKRF, ENSG00000289864, CHCHD2P1, SH2D1A, LOC105373334, RBMX2, ENSG00000225949, GPC3, MIR18B, MIR20B, MIR19B2,
MIR106A, MIR363, MIR92A2, LINC02243, ZNF449, ZNF75D, ENSG00000231513, MIR934, CD40LG, FGF13, FGF13-AS1, RN7SL727P, EOLA1, ENSG00000241489, EOLA1-DT, EOLA2, IDH3G, SSR4, HCFC1, RPL10, AC245140.2, DNASE1L1, SMIM9, CLIC2, SRY,
ENSG00000229745, ENSG00000114374, ENSG00000249606, BCORP1, TXLNGY, EIF1AY, TTTY10
